Vireo flavifrons: curated Gene Ontology annotations
Source: UniProt-GOA
Evidence codes: ISS sequence or structural similarity

mitochondrial inner membrane (cellular component, GO:0005743)
- MT-CYB (Cytochrome b): located in, ISS
